Organism: Homo sapiens
Source: MSigDB 2026.2.Hs, GO biological process

Members (23):
YME1L1 TGFB2 CUL3 LIF ESRRB FUT9 TDRD12 SFRP2 LBH POFUT3 GNL3 PRDM15 ING2 MLLT3 SMYD5 EVI2B CDKN2A CDK2AP2 WWTR1 NCOA3 MIR145 ZFP36L2 PAFAH1B1

Set: GOBP_STEM_CELL_DIVISION
stem cell division
Exact source: GO:0017145
